Organism: Mus musculus
Source: Mouse Genome Informatics, Mammalian Phenotype annotations of single-gene genotypes
Further genes annotated only to more specific terms: 2951

Genes whose perturbation gives this phenotype (2):
- Htr1d (5-hydroxytryptamine (serotonin) receptor 1D): Htr1d<tm1.1(KOMP)Vlcg>/Htr1d<tm1.1(KOMP)Vlcg> PMID:31806625
- Pithd1 (PITH (C-terminal proteasome-interacting domain of thioredoxin-like) domain containing 1): Pithd1<tm1Ohi>/Pithd1<tm1Ohi> PMID:31915251

Phenotype: endocrine/exocrine gland phenotype
the observable morphological and physiological characteristics of an organ that functions as a secretory or excretory organ in a mammalian organism that are manifested through development and lifespan
Identifier: MP:0005379
Parent terms: is a mammalian phenotype
Child terms with annotated genes: abnormal gland morphology (2762); abnormal gland physiology (662)
